Charcot-Marie-Tooth disease axonal type 2P
Homo sapiens, Alliance of Genome Resources disease annotations

A Charcot-Marie-Tooth disease type 2 that has material basis in homozygous or heterozygous mutation in the LRSAM1 gene on chromosome 9q33.

Identifier: DOID:0110169
Synonyms: Charcot-Marie-Tooth disease, type 2G; Charcot-Marie-Tooth disease, type 2P; Charcot-Marie-Tooth neuropathy, type 2G; Charcot-Marie-Tooth neuropathy, type 2P; CMT 2G; CMT2G
Parent terms: is a Charcot-Marie-Tooth disease type 2; is a autosomal dominant disease; is a autosomal recessive disease
Evidence codes: IAGP association of genotype and phenotype; IEA electronic annotation

Associated genes (1):
- LRSAM1 (leucine rich repeat and sterile alpha motif containing 1): implicated, IAGP | implicated via orthology, IEA based on Lrsam1 (Mmu)
